# regulation of fibroblast growth factor receptor signaling pathway involved in neural plate anterior/posterior pattern formation (GO:2000313)

Organism: Mus musculus
Source: miEAA, GO Annotations indirect mature

microRNAs (1):
mmu-miR-200c-3p
